microRNA set: negative regulation of myoblast fusion (GO:1901740)
Species: Mus musculus
Database: miEAA, GO Annotations indirect mature

microRNAs (22):
- mmu-miR-509-5p
- mmu-miR-758-3p
- mmu-miR-3473d
- mmu-miR-1192
- mmu-miR-3097-3p
- mmu-miR-5135
- mmu-miR-544-5p
- mmu-miR-674-5p
- mmu-miR-10a-5p
- mmu-miR-136-5p
- mmu-miR-10b-5p
- mmu-miR-129-5p
- mmu-miR-539-5p
- mmu-miR-3082-5p
- mmu-miR-292a-5p
- mmu-miR-1895
- mmu-miR-290a-5p
- mmu-miR-495-3p
- mmu-miR-717
- mmu-miR-706
- mmu-miR-362-5p
- mmu-miR-339-5p
